# Paraganglioma

Organism: Homo sapiens
Source: Enrichr library GeDiPNet 2023
Set type: genes associated with a disease
Resource: http://gedipnet.bicnirrh.res.in/

Genes (21):
ATM, ATRX, BAP1, C11orf65, CCND1, DAXX, DLST, EGLN1, EPAS1, MDH2, PTEN, SDHA, SDHAF2, SDHB, SDHC, SDHD, SLC25A11, SSTR2, TMEM127, TP53, VHL
